embryonic midgut constriction 2
Drosophila melanogaster, Alliance of Genome Resources curated wild-type expression

First of the midgut constrictions to form. At stage 15 this constriction forms in the middle position of the midgut close to the anterior bend of the hindgut.

Identifier: FBbt:00000459
Synonyms: middle constriction
Parent terms: is a embryonic midgut constriction

Genes expressed here (10):
- Med (Medea): (embryonic stage 16, RNA in situ) PMID:9502724
- Ptx1 (Ptx1): (embryonic stage 17, RNA in situ) PMID:9431811; (embryonic stage 16, RNA in situ) PMID:9431811; 4 more
- cnn (centrosomin): (embryonic stage 14, immunohistochemistry) PMID:8582295; (embryonic stage 15, immunohistochemistry) PMID:8582295; 1 more
- tsh (teashirt): (embryonic stage, in situ reporter) PMID:1846092; (embryonic stage, transcript expression) PMID:1846092
- Wnt4 (Wnt oncogene analog 4): (embryonic stage 16, RNA in situ) PMID:7867502
- raw (raw): (embryonic stage 17, northern) PMID:10518507
- lab (labial): (embryonic stage 16, immunohistochemistry) PMID:1973634
- Ubx (Ultrabithorax): (embryonic stage 15, in situ reporter) PMID:11226164; (embryonic stage 15, in situ reporter) PMID:12712206; 1 more
- dpp (decapentaplegic): (embryonic stage 14, immunohistochemistry) PMID:7821226; (embryonic stage 14, immunohistochemistry) PMID:1983114; 12 more
- Pdp1 (PAR-domain protein 1): (embryonic stage 14, RNA in situ) PMID:10926776
